Organism: Homo sapiens
Source: DGIdb

Targets (5):
- APOBEC3F (apolipoprotein B mRNA editing enzyme catalytic subunit 3F): DTC
- APOBEC3G (apolipoprotein B mRNA editing enzyme catalytic subunit 3G): DTC
- GMNN (geminin DNA replication inhibitor): DTC
- HCRTR1 (hypocretin receptor 1): DTC
- TLR9 (toll like receptor 9): DTC

Compound: CID 100335
